GO term: axon extension
Species: Gallus gallus
Database: Gene Ontology annotations
Description: Long distance growth of a single axon process involved in cellular development.
Identifier: GO:0048675
Synonyms: axon extension involved in development
Parent terms: is a neuron projection extension; part of axonogenesis
Child terms with annotated genes: axon extension involved in axon guidance (5)
Aspect: biological process
Evidence codes: IBA biological aspect of ancestor; IEA electronic annotation

Genes annotated directly (4):
- C9orf72 (C9orf72-SMCR8 complex subunit homolog): involved in, IBA; IEA
- CYFIP1 (cytoplasmic FMR1 interacting protein 1): involved in, IEA
- EDN2 (endothelin 2): involved in, IEA
- EDN3 (endothelin 3): involved in, IEA

Genes annotated directly: involved in, IBA (7):
SEMA5A, MYO10L, SEMA5B, SSNA1L, DCLK1, ULK2, ULK1

Further genes annotated to more specific terms (5):
NRP2, SLIT1, SLIT2, ALCAM, SLIT3
